Organism: Gallus gallus
Source: Gene Ontology annotations
Aspect: molecular function
Evidence codes: IBA biological aspect of ancestor; IEA electronic annotation; ISS sequence or structural similarity

Genes annotated directly (14):
- FBXW11 (F-box and WD repeat domain containing 11): contributes to, IBA; IEA
- ANAPC10 (anaphase promoting complex subunit 10): contributes to, IBA
- PRPF19 (pre-mRNA processing factor 19): enables, IEA; ISS
- A0A8V0ZH27: contributes to, IBA
- MAEA: enables, IEA; ISS
- FANCF (Fanconi anemia, complementation group F): contributes to, IEA
- ASB2 (ankyrin repeat and SOCS box containing 2): contributes to, IEA
- RNF152 (ring finger protein 152): enables, IEA; ISS; IBA
- WDR24 (WD repeat domain 24): enables, IEA; ISS
- ASB12 (ankyrin repeat and SOCS box containing 12): contributes to, IBA; IEA
- ASB1 (ankyrin repeat and SOCS box containing 1): contributes to, IEA
- MSL2 (MSL complex subunit 2): enables, IEA; ISS; IBA
- RNF166 (ring finger protein 166): enables, IEA; ISS; IBA
- FBXO2 (F-box protein 2): contributes to, IBA

Genes annotated directly: enables, IEA; IBA (113):
- A0A8V0X6G2
- A0A8V0X9J9
- A0A8V0XAP5
- A0A8V1A4J6
- AMFR (autocrine motility factor receptor)
- ANKIB1 (ankyrin repeat and IBR domain containing 1)
- ARIH1
- BIRC7 (baculoviral IAP repeat containing 7)
- BIRC8 (baculoviral IAP repeat containing 8)
- BRAP (BRCA1 associated protein)
- CBL (Cbl proto-oncogene)
- CBLB (Cbl proto-oncogene B)
- DTX1
- DTX2
- DTX3L
- DTX4
- FANCL (Fanconi anemia complementation group L)
- HACE1
- HECTD1
- HECTD2
- HECW1
- HECW2
- HERC2
- HERC3
- HERC4
- ITCH
- KCMF1 (potassium channel modulatory factor 1)
- LOC107050103
- LOC121106446 (uncharacterized LOC121106446)
- LOC431003
- MARCHF8 (membrane associated ring-CH-type finger 8)
- MDM2 (MDM2 proto-oncogene)
- MGRN1 (mahogunin ring finger 1)
- MIB1
- MIB2
- MKRN2 (makorin ring finger protein 2)
- MKRN4P (makorin ring finger protein 4, pseudogene)
- MYCBP2
- MYLIP (myosin regulatory light chain interacting protein)
- NEDD4
- NEDD4L
- NEURL1
- NEURL1B
- NHLRC1
- PPIL2 (peptidylprolyl isomerase like 2)
- RAG1 (recombination activating 1)
- RBBP6
- RC3H1 (ring finger and CCCH-type domains 1)
- RC3H2 (ring finger and CCCH-type domains 2)
- RFFL
- RFWD2 (ring finger and WD repeat domain 2)
- RLIM (ring finger protein, LIM domain interacting)
- RNF10 (ring finger protein 10)
- RNF114 (ring finger protein 114)
- RNF126 (ring finger protein 126)
- RNF13 (ring finger protein 13)
- RNF130 (ring finger protein 130)
- RNF138 (ring finger protein 138)
- RNF14 (ring finger protein 14)
- RNF144A (ring finger protein 144A)
- RNF157 (ring finger protein 157)
- RNF165 (ring finger protein 165)
- RNF19A
- RNF220 (ring finger protein 220)
- RNF25 (ring finger protein 25)
- RNF26 (ring finger protein 26)
- RNF34 (ring finger protein 34)
- RNF41 (ring finger protein 41)
- RNF43 (ring finger protein 43)
- RNF6 (ring finger protein 6)
- RNF8 (ring finger protein 8)
- RNFT1 (ring finger protein, transmembrane 1)
- RNFT2 (ring finger protein, transmembrane 2)
- SH3RF1 (SH3 domain containing ring finger 1)
- SH3RF2 (SH3 domain containing ring finger 2)
- SH3RF3 (SH3 domain containing ring finger 3)
- SHPRH (SNF2 histone linker PHD RING helicase)
- SIAH1
- SIAH2
- SIAH3
- SMURF2
- TMEM129 (transmembrane protein 129)
- TOPORS (TOP1 binding arginine/serine rich protein)
- TRAF6 (TNF receptor associated factor 6)
- TRIM2 (tripartite motif containing 2)
- TRIM24 (tripartite motif containing 24)
- TRIM3 (tripartite motif containing 3)
- TRIM32 (tripartite motif containing 32)
- TRIM33 (tripartite motif containing 33)
- TRIM37 (tripartite motif containing 37)
- TRIM41 (tripartite motif containing 41, MHCB region)
- TRIM45 (tripartite motif containing 45)
- TRIM50 (tripartite motif containing 50)
- TRIM54 (tripartite motif containing 54)
- TRIM55 (tripartite motif containing 55)
- TRIM58 (tripartite motif containing 58)
- TRIM63 (tripartite motif containing 63)
- TRIM66 (tripartite motif containing 66)
- TRIM71 (tripartite motif containing 71)
- TRIM8 (tripartite motif containing 8)
- UBE3A
- UBE3B
- UBE3C
- UBE3D
- UBR1
- UBR3
- UHRF1
- UHRF2
- WWP1
- ZNF598 (zinc finger protein 598)
- ZNRF1 (zinc and ring finger 1)
- ZNRF2 (zinc and ring finger 2)
- ZNRF3 (zinc and ring finger 3)

Genes annotated directly: enables, IEA (87):
- A0A8V0XIN7
- A0A8V0XJM7
- A0A8V1A6L3
- AREL1
- ARIH2
- BFAR (bifunctional apoptosis regulator)
- BRCA1 (BRCA1 DNA repair associated)
- CDC42 (cell division cycle 42)
- CHFR (checkpoint with forkhead and ring finger domains)
- CNOT4 (CCR4-NOT transcription complex subunit 4)
- CUL3 (cullin 3)
- CUL4A (cullin 4A)
- E4F1 (E4F transcription factor 1)
- FBXO30 (F-box protein 30)
- FBXO40 (F-box protein 40)
- HERC1
- IRF2BPL (interferon regulatory factor 2 binding protein like)
- JADE2 (jade family PHD finger 2)
- LNX1 (ligand of numb-protein X 1)
- LOC100859273
- LRSAM1 (leucine rich repeat and sterile alpha motif containing 1)
- MARCHF1 (membrane associated ring-CH-type finger 1)
- MARCHF11 (membrane associated ring-CH-type finger 11)
- MARCHF2 (membrane associated ring-CH-type finger 2)
- MARCHF3 (membrane associated ring-CH-type finger 3)
- MARCHF4 (membrane associated ring-CH-type finger 4)
- MARCHF6 (membrane associated ring-CH-type finger 6)
- MARCHF7 (membrane associated ring-CH-type finger 7)
- MID1 (midline 1)
- MID2 (midline 2)
- MUL1
- MUL1L
- NFX1 (nuclear transcription factor, X-box binding 1)
- NSMCE1 (NSE1 homolog, SMC5-SMC6 complex component)
- PARK2
- PELI2
- PELI3
- PEX10 (peroxisomal biogenesis factor 10)
- PEX2 (peroxisomal biogenesis factor 2)
- PIAS4 (protein inhibitor of activated STAT 4)
- PJA2
- RAD18
- RAD54L2 (RAD54-like 2 (S. cerevisiae))
- RFWD3 (ring finger and WD repeat domain 3)
- RMND5A (required for meiotic nuclear division 5 homolog A)
- RNF111 (ring finger protein 111)
- RNF122 (ring finger protein 122)
- RNF123 (ring finger protein 123)
- RNF128
- RNF144B (ring finger protein 144B)
- RNF146 (ring finger protein 146)
- RNF168 (ring finger protein 168)
- RNF169 (ring finger protein 169)
- RNF170 (ring finger protein 170)
- RNF180 (ring finger protein 180)
- RNF182 (ring finger protein 182)
- RNF19B (ring finger protein 19B)
- RNF2 (ring finger protein 2)
- RNF213 (ring finger protein 213)
- RNF216 (ring finger protein 216)
- RNF217 (ring finger protein 217)
- RNF4 (ring finger protein 4)
- RNF7 (ring finger protein 7)
- SMURF1
- TRAF1 (TNF receptor associated factor 1)
- TRAF2 (TNF receptor associated factor 2)
- TRAF3 (TNF receptor associated factor 3)
- TRAF3IP2 (TRAF3 interacting protein 2)
- TRAF5 (TNF receptor associated factor 5)
- TRAF7 (TNF receptor associated factor 7)
- TRIM23 (tripartite motif containing 23)
- TRIM25 (tripartite motif containing 25)
- TRIM36 (tripartite motif containing 36)
- TRIM65 (tripartite motif containing 65)
- TRIM9 (tripartite motif containing 9)
- TRIP12 (thyroid hormone receptor interactor 12)
- TTC3 (tetratricopeptide repeat domain 3)
- UBE2O
- UBE4A (ubiquitination factor E4A)
- UBE4B (ubiquitination factor E4B)
- UBOX5 (U-box domain containing 5)
- UBR2
- UBR5
- UBR7
- VPS18 (VPS18 core subunit of CORVET and HOPS complexes)
- WWP2
- ZFP91 (ZFP91 ZFP91 zinc finger protein)

Genes annotated directly: enables, IBA (61):
- LOC422513
- LOC112530081 (PHD finger protein 7-like)
- A0A8V0XQP6
- BBTN1 (butyrophilin 1, MHCB region)
- A0A8V1AEG2
- A0A8V1ABE8
- LONRF3 (LON peptidase N-terminal domain and ring finger 3)
- RNF223 (ring finger protein 223)
- LOC100858742 (chromosome Z open reading frame, human C18orf25 pseudogene)
- LOC101747625 (PHD finger protein 7-like)
- LOC101750143 (PHD finger protein 7-like)
- TRIM27.1 (tripartite motif containing 27.1, MHCB region)
- RNF145 (ring finger protein 145)
- LONRF1 (LON peptidase N-terminal domain and ring finger 1)
- A0A8V1A8S5
- TRIM59 (tripartite motif containing 59)
- RNF150 (ring finger protein 150)
- NEURL4
- A0A8V0XX19
- TRIM27.2 (tripartite motif containing 27.2, MHCB region)
- LOC107055494 (PHD finger protein 7-like)
- RNF151 (ring finger protein 151)
- LOC112531052 (cingulin-like)
- A0A8V1AD49
- LOC112532918 (PHD finger protein 7-like)
- RNF208 (ring finger protein 208)
- NHLRC3 (NHL repeat containing 3)
- A0A8V1A2Q4
- A0A8V0Y350
- A0A8V0XV20
- A0A8V0XWX5
- A0A8V0XUL5
- TRIM35 (tripartite motif containing 35)
- A0A8V0XWL4
- BARD1 (BRCA1 associated RING domain 1)
- A0A8V0XJS9
- A0A8V1A2P9
- RNF19AL
- A0A8V1AGG9
- LOC422426 (uncharacterized LOC422426)
- TRIM7.1 (tripartite motif containing 7.1, MHCB region)
- NEURL2
- A0A8V0XM33
- RNF44 (ring finger protein 44)
- TRIM105 (tripartite motif containing 105)
- A0A8V0XUF9
- LOC769884 (PHD finger protein 7-like)
- BBTN2 (butyrophilin 2, MHCB region)
- RNF215 (ring finger protein 215)
- TRIM7.2 (tripartite motif containing 7.1, MHCB region)
- LOC101751153 (zinc-binding protein A33-like)
- LOC101747452 (serine/arginine repetitive matrix protein 2-like)
- BIRC2 (baculoviral IAP repeat containing 2)
- LOC121109261 (PHD finger protein 7-like)
- LOC416263
- ARK2N (arkadia (RNF111) N-terminal like PKA signaling regulator 2N)
- LOC420374
- TRIM39.2 (tripartite motif containing 39.2, MHCB region)
- A0A8V0XKH9
- LOC121112228 (PHD finger protein 7-like)
- BSPRY (B-box and SPRY domain containing)

Genes annotated directly: enables, IBA; IEA (10):
- TRAIP (TRAF interacting protein)
- UBR4
- RNF149 (ring finger protein 149)
- RBX1 (ring-box 1)
- RNF139 (ring finger protein 139)
- TRIM28 (tripartite motif containing 28)
- PDZRN3 (PDZ domain containing ring finger 3)
- RCHY1 (ring finger and CHY zinc finger domain containing 1)
- G2E3
- LONRF2 (LON peptidase N-terminal domain and ring finger 2)

Genes annotated directly: enables, IEA; IBA; ISS (6):
STUB1 LTN1 RNF20 CBLL1 RNF5 MARCHF5

Further genes annotated to more specific terms (2):
UBE2K, PCGF5

GO term: ubiquitin protein ligase activity
Catalysis of the transfer of ubiquitin to a substrate protein via the reaction X-ubiquitin + S = X + S-ubiquitin, where X is either an E2 or E3 enzyme, the X-ubiquitin linkage is a thioester bond, and the S-ubiquitin linkage is an amide bond: an isopeptide bond between the C-terminal glycine of ubiquitin and the epsilon-amino group of lysine residues in the substrate or, in the linear extension of ubiquitin chains, a peptide bond the between the C-terminal glycine and N-terminal methionine of ubiquitin residues.
Identifier: GO:0061630
Synonyms: protein ubiquitination activity; ubiquitin ligase activity
Parent terms: is a ubiquitin-protein transferase activity; is a ubiquitin-like protein ligase activity
Child terms with annotated genes: ubiquitin-ubiquitin ligase activity (12); histone ubiquitin ligase activity (8)
